Organism: Homo sapiens
Source: Probes & Drugs

Targets (9):
- ADRA1A (adrenoceptor alpha 1A): cellular pActivity 5.82
- CHRM1 (cholinergic receptor muscarinic 1): cellular pActivity 5.46
- ESR1 (estrogen receptor 1): biochemical pActivity 4.65
- PPO1: biochemical pActivity 5.21
- PPO2: biochemical pActivity 5.21
- PPO3: biochemical pActivity 5.21
- PPO4: biochemical pActivity 5.21
- PTGS1 (prostaglandin-endoperoxide synthase 1): biochemical pActivity 5.04
- TBXA2R (thromboxane A2 receptor): cellular pActivity 5.42

Compound: PYRITHIONE
